Organism: Homo sapiens
Source: Gene Ontology annotations
Aspect: biological process
Evidence codes: IBA biological aspect of ancestor; IDA direct assay; IEA electronic annotation

Genes annotated directly (3):
- MPC1 (mitochondrial pyruvate carrier 1): involved in, IDA PMID:26253029; IDA PMID:27317664; IEA; IBA
- MPC2 (mitochondrial pyruvate carrier 2): involved in, IDA PMID:26253029; IDA PMID:27317664; IDA PMID:29472561; IDA PMID:35278701; 2 more
- MPC1L (mitochondrial pyruvate carrier 1 like): involved in, IDA PMID:27317664; IDA PMID:35278701; IEA; IBA

Complexes and other annotated entities (1):
- Mitochondrial pyruvate carrier complex, testis variant: involved in, IDA PMID:35278701

GO term: pyruvate import into mitochondria
The process in which pyruvate is transported from the cytosol into the mitochondrial matrix.
Identifier: GO:0006850
Parent terms: is a import into the mitochondrion; is a pyruvate transmembrane transport
